# PMC7184931 F1

Organism: Homo sapiens
Source: Enrichr library PFOCR Pathways 2023
Set type: genes read from a pathway figure of a published paper
Resource: https://pfocr.wikipathways.org/

Genes (17):
SLC1A5, CD36, JAK1, CD44, G6PDX, FOXP3, RAB4A, CTLA4, ARNT, LDLR, VLDLR, G6PD, STAT3, SLC1A4, AHR, CD4, JAK2

Study: PMC7184931
